Organism: Sus scrofa
Source: Gene Ontology annotations
Aspect: biological process
Evidence codes: IDA direct assay; IEA electronic annotation

Genes annotated directly (1):
- ST3GAL1 (ST3 beta-galactoside alpha-2,3-sialyltransferase 1): involved in, IDA PMID:19820709

Genes annotated directly: involved in, IEA (8):
- CMAH (cytidine monophospho-N-acetylneuraminic acid hydroxylase)
- CMAS (cytidine monophosphate N-acetylneuraminic acid synthetase)
- GNE (glucosamine (UDP-N-acetyl)-2-epimerase/N-acetylmannosamine kinase)
- NANP (N-acetylneuraminic acid phosphatase)
- NANS
- O19074
- SLC35A1 (solute carrier family 35 member A1)
- ST6GAL1 (ST6 beta-galactoside alpha-2,6-sialyltransferase 1)

Further genes annotated to more specific terms (5):
NPL, RENBP, GNPDA2, GNPDA1, AMDHD2

GO term: N-acetylneuraminate metabolic process
The chemical reactions and pathways involving N-acetylneuraminate, the anion of 5-(acetylamino)-3,5-dideoxy-D-glycero-D-galacto-non-3-ulosonic acid.
Identifier: GO:0006054
Synonyms: N-acetylneuraminate metabolism
Parent terms: is a amino sugar metabolic process; is a carboxylic acid metabolic process
Child terms with annotated genes: N-acetylneuraminate catabolic process (5); N-acetylneuraminate biosynthetic process (3)
